# Gdgtdrhyjgk

Organism: Homo sapiens
Source: Enrichr library Enrichr Users Contributed Lists 2020
Set type: gene lists contributed by users
Resource: https://maayanlab.cloud/Enrichr

Genes (766):
AAK1, ABCA2, ABCA3, ABCG1, ABR, ACLY, ACO2, ACTB, ADAP1, ADARB1, ADCY1, ADCY5, ADD1, ADNP, AFF3, AFF4, AGAP1, AGAP2, AGAP3, AGPAT3, AGRN, AGTPBP1, AHDC1, AKAP6, AKAP9,
AKT3, ALDOA, ALDOC, ALS2, AMPH, ANAPC1, ANK1, ANK2, ANK3, ANKRD11, ANKRD17, ANKRD52, AP1B1, AP2A1, AP2A2, AP2B1, AP3D1, APBA1, APBB1, APC, APC2, APLP1, APOE, APP, ARAP2,
ARF3, ARFGEF1, ARHGAP20, ARHGAP21, ARHGAP23, ARHGAP32, ARHGAP33, ARHGEF11, ARHGEF12, ARHGEF17, ARHGEF2, ARHGEF4, ARHGEF7, ARID1A, ARID1B, ARID2, ARNT2, ARPP21, ARRB1, ARVCF, ASH1L, ASPNAT, ATF7IP, ATG2A, ATG2B,
ATG9A, ATMIN, ATN1, ATP13A2, ATP1A1, ATP1A2, ATP1A3, ATP1B1, ATP2A2, ATP2B2, ATP2B4, ATP6V0A1, ATP6V0D1, ATP6V1B2, ATP9A, ATXN1, AUTS2, B3GAT1, BAP1, BAZ2A, BCAN, BCL9L, BCR, BIRC6, BMPR2,
BPTF, BRD4, BRSK1, BRSK2, BSN, BUB1B-PAK6, C2CD2L, CABIN1, CACNA1A, CACNA1B, CACNA1E, CACNA1G, CACNA1I, CACNB1, CACNB3, CADPS, CALM1, CALM3, CAMK2A, CAMK2B, CAMK2N1, CAMKK2, CAMSAP1, CAMTA1, CAMTA2,
CAND1, CASKIN1, CBX6, CDC42BPA, CDC42BPB, CDK16, CDK17, CDK5R1, CDK5R2, CDKL5, CELF5, CELSR2, CELSR3, CHD3, CHD4, CHD5, CHD6, CHD8, CHN1, CHN2, CHST2, CIC, CIT, CKAP5, CKB,
CLASP1, CLASP2, CLCN3, CLEC16A, CLIP3, CLSTN1, CLTC, CNP, COBL, CPE, CPLX1, CPLX2, CPT1C, CREBBP, CRMP1, CRTC1, CTBP1, CTNNB1, CTNND2, CUL9, CUX1, CUX2, CYFIP2, DAB2IP, DAGLA,
DAPK1, DCAF6, DCLK1, DCTN1, DDN, DDX24, DENND5A, DGCR2, DGKZ, DHX30, DICER1, DIDO1, DIP2A, DIP2B, DIP2C, DIRAS2, DISP2, DLC1, DLG2, DLG4, DLG5, DLGAP1, DLGAP2, DLGAP3, DLGAP4,
DMWD, DMXL2, DNAJC6, DNM1, DOCK3, DOCK4, DOCK9, DOT1L, DPP8, DPYSL2, DSCAM, DSCAML1, DST, DTNA, DTX1, DUSP8, DYNC1H1, EEF1A2, EEF2, EGR1, EHMT1, EHMT2, EIF4G1, EIF4G2, EIF4G3,
ELFN2, ELMO2, EML2, ENC1, EP300, EP400, EPB41L1, EPHA4, EPN1, EXTL3, FAM120A, FAM171B, FAM91A1, FASN, FAT1, FAT2, FAT3, FAT4, FBXL16, FBXL19, FBXO41, FCHO1, FKBP8, FOXK2, FOXO3,
FRMPD4, FRY, FSCN1, FYN, GABBR1, GABBR2, GARNL3, GAS7, GBF1, GIT1, GLUL, GNAL, GNAO1, GNAS, GNAZ, GNB1, GPAM, GPM6A, GPR158, GPR162, GPRIN1, GRAMD1B, GRIK3, GRIK5, GRIN1,
GRIN2A, GRIN2B, GRM4, GRM5, GSK3B, GTF3C1, GTF3C2, HCFC1, HCN2, HDAC4, HDAC5, HDLBP, HEATR5B, HERC1, HERC2, HIPK1, HIPK2, HIPK3, HIVEP1, HIVEP2, HIVEP3, HK1, HMGXB3, HNRNPUL1, HSP90AB1,
HSP90AB3P, HTT, HUWE1, IDS, IGSF9B, INPP4A, INTS1, IPO13, IPO4, IPO5, IQSEC2, IQSEC3, IRS2, ITPR1, ITSN1, JAK1, JPH3, JPH4, KALRN, KCNA2, KCNB1, KCNC3, KCND2, KCNH1, KCNH3,
KCNH7, KCNMA1, KCNQ2, KCNQ3, KCNT1, KDM4B, KDM5C, KDM6B, KIF1A, KIF1B, KIF21A, KIF21B, KIF3C, KIF5A, KIF5C, KIFC2, KLC1, KLHL22, KNDC1, LARS2, LHFPL4, LINGO1, LLGL1, LMTK1, LMTK2,
LMTK3, LPIN2, LRP1, LRP3, LRP8, LRRC41, LRRC4B, LRRC7, LRRC8B, LRRN2, LYNX1, LYNX1-SLURP2, MACF1, MADD, MAGED1, MAGI2, MAN2A2, MAP1A, MAP1B, MAP2, MAP3K12, MAP4, MAP4K4, MAP7D1, MAPK1,
MAPK4, MAPK8IP1, MAPK8IP3, MAPKBP1, MAST1, MAST2, MAST4, MAZ, MBD5, MBP, MED13, MED13L, MED14, MED16, MEF2D, MFHAS1, MGAT5B, MIB1, MICAL2, MINK1, MMP24, MON2, MPRIP, MTMR4, MTOR,
MYCBP2, MYH10, MYO10, MYO16, MYO18A, MYO5A, MYT1L, NACAD, NAV1, NAV2, NAV3, NBEA, NCAM1, NCAN, NCDN, NCKAP1, NCOA1, NCOA2, NCOA6, NCOR1, NCOR2, NCS1, NDRG2, NDRG4, NDST1,
NEDD4, NEURL4, NF1, NFIC, NFIX, NGEF, NHSL1, NISCH, NLGN2, NLGN3, NOMO1, NOMO2, NOMO3, NPAS2, NPTXR, NR2F1, NRGN, NRIP1, NRXN1, NRXN2, NRXN3, NSD1, NSF, NTRK2, NTRK3,
NUP98, NWD1, OGDH, OLFM1, OXR1, PACS1, PACS2, PAK6, PCDH1, PCDH10, PCDH7, PCDH9, PCDHA4, PCDHAC2, PCDHGA12, PCDHGC3, PCLO, PDE2A, PDE4B, PDE4DIP, PDE8B, PDS5B, PDZD2, PDZD8, PEG3,
PER1, PFKM, PGM2L1, PHACTR1, PHF12, PHF20, PHLDB1, PHYHIP, PI4KA, PIGQ, PIKFYVE, PINK1, PIP5K1C, PITPNM1, PITPNM2, PJA2, PKD1, PKP4, PLCB1, PLCH2, PLD3, PLEC, PLP1, PLXNA1, PLXNA2,
PLXNA4, PLXNB1, PLXND1, POLR2A, PPARGC1A, PPFIA3, PPM1E, PPP1R9B, PPP2R1A, PPP2R2C, PPP2R5B, PPP3CA, PREX1, PREX2, PRICKLE2, PRKACB, PRKCB, PRKCE, PRKCG, PRPF8, PRR12, PSAP, PSD, PTCH1, PTEN,
PTK2, PTK2B, PTPN11, PTPN5, PTPRD, PTPRF, PTPRG, PTPRJ, PTPRN2, PTPRS, PTPRT, PUM1, PUM2, QKI, R3HDM1, R3HDM2, RALGAPA1, RALGAPB, RALGDS, RAP1GAP, RAP1GAP2, RAPGEF1, RAPGEF2, RAPGEF4, RAPGEFL1,
RASGRF1, RASGRP1, RC3H1, RC3H2, RELN, RERE, REV3L, RGS7BP, RHOB, RHOBTB2, RIMBP2, RPH3A, RPRD2, RPTOR, RTN1, RTN3, RTN4, RTN4R, RUSC1, RUSC2, RYR2, SALL2, SAMD4B, SAP130, SASH1,
SBF1, SCAF1, SCAP, SCN2A, SCN8A, SEC14L1, SEC16A, SEC23A, SECISBP2L, SETD5, SETX, SEZ6L2, SGIP1, SGSM2, SH3BP4, SHANK1, SHANK2, SHANK3, SIPA1L1, SIPA1L2, SIPA1L3, SKI, SLC12A5, SLC12A6, SLC17A7,
SLC1A2, SLC22A17, SLC24A2, SLC25A23, SLC4A3, SLC4A4, SLC4A8, SLC6A1, SLC6A17, SLC8A1, SLC8A2, SLITRK5, SMARCA2, SMARCA4, SMARCC2, SMG1, SMPD3, SNAP25, SNAP91, SNPH, SOBP, SON, SORBS2, SORL1, SORT1,
SPAG9, SPARCL1, SPEG, SPEN, SPHKAP, SPIRE1, SPRED1, SPRN, SPTAN1, SPTB, SPTBN1, SPTBN2, SRCIN1, SREBF2, SRGAP3, SRRM2, STK25, STOX2, STRN4, STXBP1, STXBP5, SUPT6H, SV2A, SV2B, SYMPK,
SYN1, SYNE1, SYNGAP1, SYNGR1, SYNJ1, SYNPO, SYT1, SYT7, TANC2, TAOK1, TAOK2, TBC1D9, TBC1D9B, TCF25, TCF4, TEF, THRA, TIAM1, TLE3, TLN2, TMEM132A, TMEM151A, TMEM151B, TMEM63B, TMEM8B,
TMOD2, TNIK, TNK2, TNKS, TNPO2, TNRC18, TNRC6B, TNS3, TPPP, TRAK1, TRAK2, TRAPPC10, TRIL, TRIM2, TRIM3, TRIM32, TRIM37, TRIM9, TRIO, TRIP12, TRO, TRPC4AP, TRPM3, TRRAP, TSC2,
TSC22D1, TSHZ1, TSPAN7, TSPYL4, TTBK1, TTBK2, TTC3, TTC7B, TTLL7, TTYH1, TTYH3, TUBB3, TULP4, UBA1, UBAP2L, UBE2O, UBE3B, UBE3C, UBQLN1, UBQLN2, UBR3, UBR5, ULK1, ULK2, UNC13A,
UNC13C, UNC5A, UQCRC1, USP22, USP32, USP34, USP5, USP6, USP9X, VAMP2, VPS13D, VPS41, WASF1, WDFY3, WDR13, WDR6, WNK1, WNK2, WWC1, XPO6, XPO7, YWHAG, ZC3H4, ZC3H7B, ZCCHC14,
ZEB2, ZER1, ZFHX2, ZFR, ZFYVE1, ZHX3, ZMIZ1, ZMIZ2, ZNF365, ZNF462, ZNF521, ZNF536, ZNF704, ZNF827, ZNFX1, ZYG11B
